Curated Gene Ontology annotations of one organism
Evidence codes: EXP inferred from experiment

molecular function inhibitor activity (molecular function, GO:0140678)
- nepR (Anti-sigma factor NepR domain-containing protein): enables, EXP PMID:22550171

Organism: Sphingomonas sp. Fr1
